# sperm midpiece

Organism: Homo sapiens
Source: Harmonizome dataset GO Cellular Component Annotations 2015
Set type: cellular component

The highly organized segment of the sperm flagellum which begins at the connecting piece and is characterized by the presence of 9 outer dense fibers (ODFs) that lie outside each of the 9 outer axonemal microtubule doublets and by a sheath of mitochondria that encloses the ODFs and the axoneme; the midpiece terminates about one-fourth of the way down the sperm flagellum at the annulus, which marks the beginning of the principal piece. (Gene Ontology, GO_0097225)

Genes (9):
- SLC26A6 (solute carrier family 26 member 6)
- PTCHD3 (patched domain containing 3 (gene/pseudogene))
- IFT172 (intraflagellar transport 172)
- SPEF2 (sperm flagellar and cilia associated 2)
- IFT81 (intraflagellar transport 81)
- NHERF1 (NHERF family PDZ scaffold protein 1)
- PACRG (parkin coregulated)
- SLC26A3 (solute carrier family 26 member 3)
- IFT27 (intraflagellar transport 27)

Link: http://amigo.geneontology.org/amigo/term/GO:0097225
